Gene set: UBA1
Organism: Homo sapiens
Source: Harmonizome dataset Hub Proteins Protein-Protein Interactions
Set type: hub protein
Association: protein-hub protein associations from aggregated protein-protein interaction data
Measurement: association by data aggregation
ubiquitin-like modifier activating enzyme 1. The protein encoded by this gene catalyzes the first step in ubiquitin conjugation to mark cellular proteins for degradation. This gene complements an X-linked mouse temperature-sensitive defect in DNA synthesis, and thus may function in DNA repair. It is part of a gene cluster on chromosome Xp11.23. Alternatively spliced transcript variants that encode the same protein have been described. [provided by RefSeq, Jul 2008] (NCBI Entrez Gene Database, 7317)
Link: http://www.ncbi.nlm.nih.gov/gene/7317

Genes (94):
ADH5, ALAS1, ALG3, ATCAY, ATP6V1B1, BARD1, BLZF1, BRCA1, BTRC, C11orf68, CA6, CAP2, CBL, CCAR2, CCT6A, CCT8, CDK1, CDKN1B, CLPB, COP1, CSNK2A1, CSNK2A2, CTNNB1, DDX41, DLG4,
DNAJB1, DUSP1, DZIP3, EXOSC1, EXOSC4, EXTL3, GAN, GPI, GSK3B, HGS, HSD17B7, HSP90AB1, HSPD1, HSPH1, KDM5C, LDHA, LDHB, MAPK13, MAPK14, MCM2, MGMT, NABP1, NACA, NCOA4, NDUFB6,
NEDD4, NEDD4L, PGK1, PGM2, PIP, PKM, PLP2, POLR2A, PPIA, PRDX1, PRDX2, PRKCA, PRPF6, PYCR1, RAN, RBCK1, RNF20, RNF220, RNF43, RO60, RPS6KA3, SEMA3F, SET, SOX9, SPSB1,
STIP1, STUB1, SYCP1, TAF9, TKT, TMCC2, TPI1, TRIM21, TSEN15, TSSC4, UBA1, UBB, UBC, UBE2H, UBE2J1, UBE2N, USP14, USP7, YWHAZ
